# SH3 domain binding (GO:0017124)

Organism: Rattus norvegicus
Source: miEAA, GO Annotations indirect mature

microRNAs (8):
rno-miR-1-3p, rno-miR-133a-3p, rno-miR-140-3p, rno-miR-181a-5p, rno-miR-19b-3p, rno-miR-200a-5p, rno-miR-200b-5p, rno-miR-200c-5p
